Phenotype: lethal (part 13 of 15)
Species: Drosophila melanogaster
Database: FlyBase phenotype annotations (phenotypic class, or the anatomical structure affected)
Description: A phenotype of a population that is the death of all animals in that population at some stage or stages prior to becoming a mature adult, where mature is defined as after adult stage A3 (FBdv:00006012).
Identifier: FBcv:0000351
Parent terms: is a increased mortality during development
Child terms with annotated genes: lethal - all die before end of P-stage (2703)
Aspect: phenotypic class
Further genes annotated only to more specific terms: 1184

Genes whose perturbation gives this phenotype, continued:
- l(3)18304: l(3)18304<18304> (recessive)
- hfw: hfw<7>; hfw<7> (recessive); hfw<3> (recessive); 1 more
- Plexate: Plexate<D10> (recessive) PMID:28306003; Plexate<F5> (recessive) PMID:28306003; Plexate<D123> (recessive) PMID:28306003
- l(1)ESHS18: l(1)ESHS18<1> (recessive) PMID:3923338
- l(2)PC4-E: l(2)PC4-E<119> (recessive)
- E(Bar): E(Bar)<1> (recessive)
- CG6066: Nkap<1> PMID:38059855
- l(3)B5-1: l(3)B5-1<B5-1> (recessive)
- l(2)42Ca: l(2)42Ca<2A3> (recessive)
- l(1)R-8-18: l(1)R-8-18<R-8-18> (recessive)
- fru: fru<sat15> (recessive) PMID:8790392; fru<sat15> (recessive); fru<w27> (recessive) PMID:10861565; 9 more
- l(3)95EFc: l(3)95EFc<2201> (recessive); l(3)95EFc<1665> (recessive)
- l(3)L1022: l(3)L1022<L1022> (recessive) PMID:10471706; l(3)L1022<L1022> (recessive)
- DJ-1alpha: DJ-1α<k04204> (recessive) PMID:15766664
- l(1)13Fc: l(1)13Fc<EM64> (recessive) PMID:8943042; l(1)13Fc<EM30> (recessive) PMID:8943042; l(1)13Fc<EM30> (recessive); 7 more
- l(3)93DFh: l(3)93DFh<E25> (recessive) PMID:8603594
- nau: nau<188> (recessive) PMID:17376873
- l(2)SH0591: l(2)SH0591<SH0591> (recessive)
- gl(2L)260-24: gl(2L)260-24<2L-260-24> (recessive); gl(2L)260-24<2L-260-24> (embryonic stage, germline clone, non-rescuable maternal effect, recessive)
- l(1)16Cb (lethal (1) 16Cb): l(1)16Cb<15-32> (recessive)
- l(3)S144405: l(3)S144405<S144405> (recessive)
- l(2)SH1846: l(2)SH1846<SH1846> (recessive)
- l(2)PC4-K: l(2)PC4-K<363> (recessive)
- l(3)R159 (lethal of Roberts 159): l(3)R159<1> (recessive) PMID:825718
- rno: rno<2> (recessive) PMID:14704181; rno<6> (recessive) PMID:14704181; rno<3> (recessive) PMID:14704181; 5 more
- gl(2R)14-22: gl(2R)14-22<2R-14-22> (recessive); gl(2R)14-22<2R-14-22> (embryonic stage, germline clone, non-rescuable maternal effect, recessive)
- l(2)10481: l(2)10481<10481> (recessive) PMID:10471706; l(2)10481<03263> (recessive) PMID:10471706; l(2)10481<03263> (recessive)
- Chchd3: Chchd3<S096601> (recessive) PMID:10628988; Chchd3<S096601> (recessive); Chchd3<03670> (recessive); 7 more
- l(2)SH1067: l(2)SH1067<SH1067> (recessive)
- l(2)MZ1131: l(2)MZ1131<MZ1131> (recessive) PMID:8582282
- l(3)84Fb: l(3)84Fb<2> PMID:1901816; l(3)84Fb<3> PMID:1901816; l(3)84Fb<1> PMID:1901816
- Gmap: Gmap<G0168> (recessive)
- l(1)9Fl: l(1)9Fl<M14> (recessive) PMID:3080355; l(1)9Fl<A15> (recessive) PMID:3080355; l(1)9Fl<B4> (recessive) PMID:3080355
- grp: grp<06034> (recessive) PMID:9576829; grp<06034> (maternal effect, recessive) PMID:8269851; grp<02257> (maternal effect, recessive) PMID:8269851; 3 more
- l(2)k06019: l(2)k06019<k06019> (recessive)
- Mcr: Mcr<Pex3> PMID:24496625
- l(3)S104011b: l(3)S104011b<S104011b> (recessive) PMID:9409831
- l(1)ESHS9: l(1)ESHS9<1> (recessive) PMID:3923338
- rib: rib<P16> (recessive) PMID:11731471; rib<P7> (recessive) PMID:11731471
- E(Sev-CycE)E19: E(Sev-CycE)E19<E19> (recessive) PMID:10790398
- l(1)291-44: l(1)291-44<1> (recessive) PMID:17246887
- Orc3 (Origin recognition complex subunit 3): Orc3<2> (recessive) PMID:3143621; Orc3<3> (recessive) PMID:3143621; Orc3<lE49> PMID:1321066; 16 more
- Cchl: Cchl<c04553> PMID:16849596
- MRG15: MRG15<j6A3> (recessive) PMID:11901121; MRG15<j6A3> (recessive); MRG15<j6A3> (recessive) PMID:10471706
- l(3)S028102b: l(3)S028102b<S028102b> (recessive) PMID:9409831
- l(2)SH0769: l(2)SH0769<SH0769> (recessive)
- l(2)SH0130: l(2)SH0130<SH0130> (recessive)
- grk (gurken): grk<3> (maternal effect, recessive) PMID:7925025; grk<3> (maternal effect) PMID:7956825
- l(2)IR10: l(2)IR10<IR10> (recessive) PMID:9223313
- Targ: Targ<MI09036> (recessive) PMID:34107298
- eIF4E3: eIF4E3<L0139> (recessive); eIF4E3<L0139> (recessive) PMID:10471706
- pita: pita<08859> (recessive); pita<k05606> (recessive) PMID:10471706; pita<k14408> (recessive); 5 more
- Ctps: Ctps<e01207> (recessive) PMID:23459760; Ctps<d06966> (recessive) PMID:23459760; Ctps<CA07332> PMID:17194782
- l(1)75B2: l(1)75B2<MR> (recessive) PMID:6815525
- woc: woc<D1rvE14> PMID:22384357; woc<rgl> (recessive) PMID:10993670; woc<D2rvX10> PMID:22384357; 5 more
- l(3)rO220: l(3)rO220<rO220> (recessive)
- l(1)PB8P: l(1)PB8P<1> (germline clone, recessive, rescuable maternal effect) PMID:2499512
- Hr39: Hr39<80> (recessive) PMID:12618403
- l(4)102ABi: l(4)102ABi<2> (recessive) PMID:5569209; l(4)102ABi<1> (recessive) PMID:5569209
- Coop: Coop<24> (recessive)
- Cam: Cam<06372> (recessive); Cam<03909> (recessive) PMID:10471706; Cam<03909> (recessive) PMID:9584098; 17 more
- Sec6: Sec6<Ex228> (recessive) PMID:15728258
- l(3)S071615: l(3)S071615<S071615> (pupal stage, recessive); l(3)S071615<S071615> (larval stage, recessive)
- l(2)44Fq: l(2)44Fq<ZH1.3> (recessive) PMID:10859168
- htl: htl<d07110> (recessive); htl<S1-28> (recessive) PMID:9187139; htl<117> (recessive) PMID:9187139; 3 more
- l(3)S054910b: l(3)S054910b<S054910b> (recessive) PMID:9409831
- l(2)SH0865: l(2)SH0865<SH0865> (recessive)
- l(3)S144606: l(3)S144606<S144606> (recessive) PMID:9409831
- l(2)SH1656: l(2)SH1656<SH1656> (recessive)
- l(3)j7C3: l(3)j7C3<j7C3> (recessive)
- l(2)SH0676: l(2)SH0676<SH0676> (recessive)
- l(3)S143301b: l(3)S143301b<S143301b> (recessive) PMID:9409831
- l(2)31Ab: l(2)31Ab<unspecified> (recessive) PMID:8514131
- Dr: Dr<RXT1> (recessive) PMID:8078468; Dr<1E2> (recessive) PMID:8078468; Dr<ME10> (recessive) PMID:8078468; 14 more
- l(1)91-4: l(1)91-4<MR> (recessive) PMID:6815525
- l(1)G0417: l(1)G0417<G0417> (recessive)
- l(3)82EFc (lethal (3) 82EFc): l(3)82EFc<tsT9> (recessive, heat sensitive)
- l(1)74: l(1)74<MR> (recessive) PMID:6815525
- l(3)S049405a: l(3)S049405a<S049405a> (recessive)
- Su(tor)2-237: Su(tor)2-237<1> (maternal effect, recessive) PMID:8384582
- Nlg4: Nlg4<del> PMID:24068821
- stan: stan<KS164> (recessive); stan<21> (recessive) PMID:10556066; stan<VC31> (recessive) PMID:17409077
- l(2)SH0193: l(2)SH0193<SH0193> (recessive)
- l(2)k09619: l(2)k09619<k09619> PMID:8224829; l(2)k09619<k09619> (recessive) PMID:9491068
- l(3)01107: l(3)01107<01107> (recessive)
- Su(ro[DOM])3023 (Su(ro[DOM])3023): Su(ro<DOM>)3023<3023> (recessive) PMID:11063695; Su(ro<DOM>)3023<877> (recessive) PMID:11063695
- l(2)G56: l(2)G56<G56> (recessive) PMID:10581287
- Hnf4: Hnf4<SK1> PMID:29051389; Hnf4<SK8> PMID:29051389
- l(2)SH2348: l(2)SH2348<SH2348> (recessive)
- l(2)51Eb (lethal (2) 51Eb): l(2)51Eb<l12> PMID:2249762; l(2)51Eb<l152> PMID:2249762; l(2)51Eb<lE1> PMID:2249762; 1 more
- l(2)k10825: l(2)k10825<k10825> (recessive) PMID:10471706; l(2)k10825<k10825> (recessive)
- l(2)SH2315: l(2)SH2315<SH2315> (recessive)
- l(3)j13B3: l(3)j13B3<j13B3> (recessive)
- amos: amos<Roi-1> (recessive); amos<Roi-1> (recessive) PMID:2511049; amos<Tft-RM11> (recessive) PMID:12702684
- sna (snail): sna<1> (recessive); sna<1> (recessive) PMID:17246230; sna<5> (recessive) PMID:17246230; 8 more
- Atg14: Atg14<EY14568> PMID:28077876; Atg14<Δ5.2> PMID:28077876
- l(2)SH0412: l(2)SH0412<SH0412> (recessive)
- her: her<1> (recessive, heat sensitive) PMID:8138157; her<2> (recessive, heat sensitive) PMID:8138157; her<3> (recessive, heat sensitive) PMID:8138157; 11 more
- l(3)L2049: l(3)L2049<L3879a> (recessive) PMID:10471706; l(3)L2049<L2049> (recessive) PMID:10471706; l(3)L2049<L2049> (recessive)
- l(2)56CDa: l(2)56CDa<20> (recessive) PMID:1655566
- Npc1b (Niemann-Pick type C-1b): Npc1b<YT6> (recessive) PMID:97511; Npc1b<LB2> (recessive, rescuable maternal effect) PMID:2499511; Npc1b<R9-28> PMID:1905747; 11 more
- l(3)06803: l(3)06803<06803> (recessive) PMID:10471706
- Streak: Streak<1> (recessive)
- l(2)27Ca: l(2)27Ca<7> PMID:2108904; l(2)27Ca<5> PMID:2108904; l(2)27Ca<8> PMID:2108904; 6 more
- l(2)SH1529: l(2)SH1529<SH1529> (recessive)
- l(1)17Ab: l(1)17Ab<17516> PMID:2116353
- l(2)SH0067: l(2)SH0067<SH0067> (recessive)
- l(3)87Cc: l(3)87Cc<1> (recessive) PMID:17248986; l(3)87Cc<5> (recessive) PMID:17248986; l(3)87Cc<4> (recessive) PMID:17248986
- l(3)S083005b: l(3)S083005b<S083005b> (recessive) PMID:9409831
- l(1)3Eb: l(1)3Eb<8> (recessive) PMID:2499512; l(1)3Eb<1> (recessive) PMID:6408464
- 2L3186: 2L3186<2L3186> (recessive) PMID:17603108
- l(1)ESHS1: l(1)ESHS1<1> (recessive) PMID:3923338
- l(2)k06917: l(2)k06917<k06917> (recessive)
- spn-F (spn-F): spn-F<2> (recessive) PMID:9409831; spn-F<1> (maternal effect)
- l(3)C416: l(3)C416<C416> (recessive) PMID:10978286; l(3)C416<J33> (recessive) PMID:10978286
- l(2)SH1210: l(2)SH1210<SH1210> (recessive)
- l(1)15DFa (lethal (1) 15DFa): l(1)15DFa<17-218> (recessive)
- l(1)G0464: l(1)G0464<G0464> (recessive)
- snl: snl<1> (maternal effect, recessive); snl<1> (male)
- l(2)SH0222: l(2)SH0222<SH0222> (recessive)
- l(3)s2017: l(3)s2017<s2017> (recessive)
- l(2)SH1701: l(2)SH1701<SH1701> (recessive)
- l(3)S003003a: l(3)S003003a<S003003a> (recessive) PMID:9409831
- l(1)2Di: l(1)2Di<1> (recessive)
- l(2)KC-B: l(2)KC-B<EMS58> (recessive); l(2)KC-B<EMS44> (recessive)
- Syx7: Syx7<1> (somatic clone) PMID:17947427
- l(3)96Bb: l(3)96Bb<1> (recessive); l(3)96Bb<2> (recessive)
- l(3)S126705: l(3)S126705<S126705> (recessive); l(3)S126705<S042825> (recessive)
- l(2)k05416: l(2)k05416<k05416> (recessive); l(2)k05416<k05416> (recessive) PMID:10471706
- eve: eve<hb.PP> PMID:1879354; eve<6> PMID:8056304; eve<14-10> (recessive) PMID:7729689; 11 more
- l(2)SH2147: l(2)SH2147<SH2147> (recessive)
- l(3)L7012: l(3)L7012<L7012> (recessive)
- l(2)SH2328: l(2)SH2328<SH2328> (recessive)
- Orc6: Orc6<35> PMID:33037049; Orc6<35> PMID:26139588
- Iswi: Iswi<1> (recessive) PMID:10882076; Iswi<2> (recessive) PMID:10882076
- l(3)87Dc: l(3)87Dc<2>; l(3)87Dc<1>
- l(3)S125414b: l(3)S125414b<S125414b> (recessive) PMID:9409831
- zen: zen<1> (heat sensitive) PMID:1618145; zen<7> (recessive) PMID:17249042; zen<436> (recessive) PMID:15944353; 1 more
- l(3)93Df: l(3)93Df<1> (recessive) PMID:17246190
- l(3)S058209b: l(3)S058209b<S058209b> (recessive)
- l(1)G0296: l(1)G0296<G0296> (recessive)
- Prosbeta6: Prosβ6<1> (dominant, heat sensitive) PMID:16648584; Prosβ6<1> (dominant, heat sensitive) PMID:2118870; Prosβ6<1> (dominant, heat sensitive) PMID:15238521; 3 more
- l(2)W3: l(2)W3<unspecified> (recessive) PMID:10498683
- l(3)S126201: l(3)S126201<S126201> (recessive) PMID:9409831
- l(1)G0329: l(1)G0329<G0329> (pharate adult stage); l(1)G0329<G0329> (adult stage); l(1)G0329<G0329> (pupal stage); 3 more
- srp: srp<PZHO5> (recessive) PMID:9012522; srp<PZHO4> (recessive) PMID:9012522; srp<PZHO14> (recessive) PMID:9012522; 53 more
- l(3)S090613b: l(3)S090613b<S090613b> (recessive) PMID:9409831
- sfl: sfl<03844> (embryonic stage, rescuable maternal effect) PMID:8978055; sfl<03844> (recessive) PMID:8978055
- l(1)B-56: l(1)B-56<B-56> (recessive)
- l(2)08685: l(2)08685<08685> (recessive)
- l(2)SH1482: l(2)SH1482<SH1482> (recessive)
- l(2)SH1627: l(2)SH1627<SH1627> (recessive)
- Fic: Fic<k11101> (recessive)
- msn: msn<j1E2> (recessive); msn<j1E2> (recessive) PMID:10471706; msn<03349> (larval stage, recessive) PMID:11846478; 16 more
- 2L1682: 2L1682<2L1682> (recessive) PMID:17603108
- l(3)neo20: l(3)neo20<1> (recessive) PMID:2830671; l(3)neo20<1> (recessive) PMID:10471706
- l(3)H94: l(3)H94<H94> (recessive) PMID:9331349
- l(3)S018812b: l(3)S018812b<S018812b> (recessive) PMID:9409831
- l(1)PB18: l(1)PB18<1> (germline clone, recessive, rescuable maternal effect) PMID:2499512
- l(2)23AB2: l(2)23AB2<AD10> PMID:8100740; l(2)23AB2<AD9> PMID:8100740; l(2)23AB2<AD8> PMID:8100740; 5 more
- l(3)S142814b: l(3)S142814b<S142814b> (recessive) PMID:9409831
- fs(2)A14: fs(2)A14<7-1190> (maternal effect, recessive) PMID:4363796
- plu (plutonium): plu<1> (maternal effect) PMID:1913810; plu<6> (maternal effect) PMID:1913810; plu<2> (maternal effect) PMID:1913810; 3 more
- l(2)SH0953: l(2)SH0953<SH0953> (recessive)
- l(1)20Ca: l(1)20Ca<8> (germline clone, rescuable maternal effect) PMID:2499511; l(1)20Ca<M165> (recessive) PMID:6415474; l(1)20Ca<8> (larval stage) PMID:2499511; 4 more
- awd: awd<L8700> (recessive); awd<j2A4> (recessive) PMID:10471706; awd<j2A4> (recessive) PMID:20516215; 3 more
- l(2)PC4-N: l(2)PC4-N<140> (maternal effect, recessive)
- lfl: lfl<11> (recessive) PMID:2499511; lfl<11> (recessive) PMID:6408464; lfl<1> (recessive) PMID:6408464; 2 more
- ppl: ppl<00217> (recessive) PMID:10471706; ppl<06913> (recessive) PMID:10471706; ppl<00217> (recessive)
- l(2)SH1869: l(2)SH1869<SH1869> (recessive)
- l(3)j1E7: l(3)j1E7<j1E7> (recessive) PMID:10471706; l(3)j1E7<j1E7> (recessive) PMID:8978055
- l(1)I33e14: l(1)I33e14<1>; l(1)I33e14<2>
- l(3)S028218b: l(3)S028218b<S028218b> (recessive) PMID:9409831
- mirr: mirr<Sai1> (recessive); mirr<Sai1> (recessive) PMID:9477320; mirr<cre1> (recessive) PMID:9584101; 24 more
- Rel: Rel<neo36> (recessive) PMID:2830671; Rel<ird4> (recessive) PMID:9510254; Rel<neo36> (recessive) PMID:10471706
- GTD1-1.1: GTD1-1.1<GTD1-1.1> (recessive) PMID:11156992
- Zasp52: Zasp52<Δ> (first instar larval stage, recessive) PMID:18166658; Zasp52<Δ> (embryonic stage, recessive) PMID:18166658
- Su(f)D: Su(f)D<1> (recessive)
- nmo: nmo<CB04635> PMID:17194782
- l(2)k00302: l(2)k00302<k00302> (recessive) PMID:9491068; l(2)k00302<k00303> (recessive); l(2)k00302<k00302> (recessive) PMID:10471706
- l(3)S098516a: l(3)S098516a<S098516a> (recessive) PMID:9409831
- Nurf-38: Nurf-38<k16102> (recessive); Nurf-38<k16102> (recessive) PMID:10471706
- gg (goggle): gg<lS2> (recessive); gg<lS1> (recessive)
- l(3)S103603: l(3)S103603<S103603> (recessive)
- Hmx: Hmx<MI02025> PMID:25824290
- l(2)k04206: l(2)k04206<k04206> (recessive)
- l(3)06240: l(3)06240<rH321> (recessive) PMID:10471706; l(3)06240<rH321> (recessive)
- Dlw: Dlw<4> (recessive) PMID:11546743; Dlw<3> (recessive); Dlw<3> (recessive) PMID:7600982; 2 more
- Nbr: Nbr<f02257> PMID:22055293
- l(2)k02206: l(2)k02206<k02206> (recessive) PMID:10471706; l(2)k02206<k02206> (recessive)
- l(2)SH1017: l(2)SH1017<SH1017> (recessive)
- Su(PDS)P86: Su(PDS)P86<P86> (recessive) PMID:15579693
- l(2)42Cd: l(2)42Cd<447> (recessive)
- l(3)R142: l(3)R142<1> (recessive) PMID:825718
- l(2)SH0688: l(2)SH0688<SH0688> (recessive)
- l(2)SH0267: l(2)SH0267<SH0267> (recessive)
- Rnp4F: Rnp4F<532> (recessive) PMID:8683590
- l(1)N23: l(1)N23<1> (recessive)
- l(3)S100108a: l(3)S100108a<S100108a> (recessive) PMID:9409831
- l(2)SH0328: l(2)SH0328<SH0328> (recessive)
- Upf2: Upf2<14J> (embryonic stage, germline clone) PMID:21317294; Upf2<C51> PMID:22740637; Upf2<C41> PMID:22740637; 4 more
- l(2)k16525: l(2)k16525<k16525> (recessive) PMID:10471706; l(2)k16525<k16518> (recessive); l(2)k16525<k16525> (recessive)
- l(2)31Eo: l(2)31Eo<unspecified> (recessive) PMID:8514131
- Trpm: Trpm<28> (prepupal stage) PMID:20889130; Trpm<28> (larval stage, maternal effect) PMID:20889130; Trpm<MI05302-GFSTF.1> PMID:25824290
- l(3)93Bg: l(3)93Bg<1> (recessive)
- l(3)S032110: l(3)S032110<S032110> (recessive) PMID:9409831
- l(3)S102702a: l(3)S102702a<S102702a> (recessive); l(3)S102702a<S102702a> (recessive) PMID:9409831
- Yif1: Yif1<doc-99> (recessive) PMID:12586710; Yif1<Δ56> PMID:29769219; Yif1<Δ25> PMID:29769219; 2 more
- Klp68D: Klp68D<Bex2> (recessive) PMID:22486887
- exu (exuperantia): exu<4> (maternal effect, recessive) PMID:8070663; exu<4> (maternal effect) PMID:1752438; exu<Sco2> (maternal effect) PMID:7910952
- l(3)S125104b: l(3)S125104b<S125104b> (recessive) PMID:9409831
- l(1)20Cb: l(1)20Cb<5> (recessive); l(1)20Cb<2> (recessive); l(1)20Cb<2> (recessive) PMID:6408464; 7 more
- l(1)K1: l(1)K1<1> (recessive)
- E(ro[DOM])2051: E(ro<DOM>)2051<2376> (recessive) PMID:11063695; E(ro<DOM>)2051<2051> (recessive) PMID:11063695
- l(3)S146004: l(3)S146004<S146004> (recessive)
- l(3)SH039: l(3)SH039<SH039> (recessive)
- IP3K2 (Inositol 1,4,5-triphosphate kinase 2): IP3K2<274-2> (male)
- l(2)SH1724: l(2)SH1724<SH1724> (recessive)
- l(3)93DFe (lethal (3) 93DFe): l(3)93DFe<E17> (recessive) PMID:8603594
- Fatp1 (Fatty acid transport protein 1): Fatp1<SK3> PMID:29051389; Fatp1<k10801> (recessive); Fatp1<k10801> (recessive) PMID:10471706; 3 more
- l(2)SH0298: l(2)SH0298<SH0298> (recessive)
- Sdc: Sdc<LL00212> (recessive) PMID:22540035; Sdc<k10215> (recessive); Sdc<10608> (recessive) PMID:10471706; 2 more
- Etfb: Etfb<KO> PMID:40519079
- Vha55: Vha55<7e1> PMID:16735441; Vha55<1> (recessive) PMID:17248986; Vha55<11> (recessive) PMID:17248986; 17 more
- l(3)psg2: l(3)psg2<psg2b> PMID:24374353; l(3)psg2<psg2a> PMID:24374353
- wit: wit<S126215> (recessive); wit<A12> (recessive); wit<B11> (recessive)
- l(3)L3999: l(3)L3999<L3999> (recessive) PMID:10471706; l(3)L3999<L3999> (recessive)
- l(3)68Bf: l(3)68Bf<1> (recessive) PMID:825718
- l(2)k15819: l(2)k15819<k15819> (recessive)
- DAAM: DAAM<Ex249> (recessive) PMID:16469972; DAAM<Ex68> (recessive) PMID:16469972; DAAM<Ex65> (recessive) PMID:16469972; 3 more
- Vein-dominant: Vein-dominant<1> (recessive)
- GABA-B-R1: GABA-B-R1<MI03255> PMID:32941799
- stich1: stich1<S143702> (recessive); stich1<D233> (recessive) PMID:8060613; stich1<S143702> (recessive) PMID:9409832; 3 more
- l(1)B74.4: l(1)B74.4<B74.4> (recessive) PMID:1379333
- Polr2C: Polr2C<k05605> (recessive); Polr2C<k05605> (recessive) PMID:10471706; Polr2C<1> (recessive); 1 more
- l(2)SH0817: l(2)SH0817<SH0817> (recessive)
- S(CycE[JP])2.7: S(CycE<JP>)2.7<E10S15> (recessive) PMID:15454540; S(CycE<JP>)2.7<55S2> (recessive) PMID:15454540; S(CycE<JP>)2.7<57S1> (recessive) PMID:15454540; 4 more
- VhaSFD (Vacuolar H[+]-ATPase SFD subunit): VhaSFD<EY04644> (recessive) PMID:29742016
- l(1)6PP7 (lethal (1) 6PP7): l(1)6PP7<1> (recessive) PMID:2499512
- l(3)j5B6: l(3)j5B6<j5B6> (recessive) PMID:10471706; l(3)j5B6<j5B6> (recessive)
- l(3)68Ab: l(3)68Ab<3> (recessive) PMID:3082712; l(3)68Ab<2> (recessive) PMID:3082712
- Gmd: Gmd<SH1606> (recessive); Gmd<1> (recessive) PMID:15692013; Gmd<B3-1> (recessive) PMID:21926302; 4 more
- vnc: vnc<BDk> PMID:3136051
- l(3)SH040: l(3)SH040<SH040> (recessive)
- l(3)neo27: l(3)neo27<1> (recessive) PMID:2830671; l(3)neo27<1> (recessive) PMID:10471706
- l(3)91Fa: l(3)91Fa<8> (recessive) PMID:17246393; l(3)91Fa<9> (recessive) PMID:17246393; l(3)91Fa<11> (recessive) PMID:17246393; 4 more
- l(1)TK236: l(1)TK236<1> (recessive) PMID:1516819
- CycE: CycE<k05007> (recessive) PMID:10471706; CycE<05206> (recessive) PMID:10471706; CycE<k00807> (recessive); 15 more
- Prm: Prm<S010605> (recessive) PMID:9409831; Prm<S010605> (recessive); Prm<10631> (recessive) PMID:10471706
- CSN8: CSN8<SH1829> (recessive) PMID:18298797; CSN8<SH1829> (recessive)
- l(2)SH1750: l(2)SH1750<SH1750> (recessive)
- brk: brk<F138> (recessive) PMID:11180803; brk<PG18> (recessive) PMID:11744370; brk<M68> (recessive) PMID:10052458; 12 more
- CG12290: CG12290<CHc3> (recessive); CG12290<CHc2> (recessive); CG12290<CHc1> (recessive)
- Zw10: Zw10<M59> (recessive) PMID:6415474; Zw10<16> (recessive); Zw10<18> (recessive) PMID:6408464; 18 more
- l(2)42Be: l(2)42Be<1DC> (recessive)
- E(br)444: E(br)444<Ebr444> (embryonic stage, recessive) PMID:14668390; E(br)444<Ebr444> (larval stage, recessive) PMID:14668390
- l(3)76BDj: l(3)76BDj<1> PMID:16049108; l(3)76BDj<3> (recessive)
- Notum: Notum<I6> (recessive) PMID:8601490; Notum<KO> PMID:25731175
- Ak2: Ak2<k16120> (recessive) PMID:10471706; Ak2<k04201> (recessive) PMID:10471706; Ak2<k16120> (recessive); 4 more
- l(3)SH033: l(3)SH033<SH033> (recessive)
- pont: pont<S022905a> (recessive)
- l(2)SH1050: l(2)SH1050<SH1050> (recessive)
- Atg18b: Atg18b<k06410> (recessive); Atg18b<k06410> (recessive) PMID:10471706; Atg18b<k09414> (recessive); 2 more
- cutlet: cutlet<clI1> (recessive) PMID:8458574; cutlet<clI7> (recessive) PMID:8458574; cutlet<clB13> (recessive) PMID:8458574; 2 more
- l(3)S134505: l(3)S134505<S134505> (recessive) PMID:9409831
- l(1)11Da: l(1)11Da<1> (recessive) PMID:2499512
- SrpRbeta: SrpRβ<rL537> (recessive); SrpRβ<rK561> (recessive); SrpRβ<rL537> (recessive) PMID:10471706; 1 more
- l(3)S104101: l(3)S104101<S104101> (recessive) PMID:9409831; l(3)S104101<S104101> (recessive)
- l(1)M120.1: l(1)M120.1<M120.1> (recessive) PMID:1379333
- l(3)neo64: l(3)neo64<1> (recessive) PMID:2830671
- l(2)31Er: l(2)31Er<unspecified> (recessive) PMID:8514131
- 2L2416: 2L2416<2L2416> (recessive) PMID:17603107
- PdL75A3: PdL75A3<PdL75A3> (recessive) PMID:11454765
- l(1)7Ab: l(1)7Ab<23> (recessive)
- Hr38: Hr38<v15> (recessive); Hr38<v2> (recessive); Hr38<v8> (recessive); 16 more
- polk: polk<1> (recessive) PMID:16415365
- Top3alpha: Top3α<191> (embryonic stage, recessive) PMID:15537633; Top3α<191> (pupal stage, recessive) PMID:15537633
- CG3587 (uncharacterized protein): CG3587<PG9> (recessive) PMID:11744370
- Vha36-1: Vha36-1<k07207> (recessive) PMID:10471706; Vha36-1<k07207> (recessive)
- l(2)SH2350: l(2)SH2350<SH2350> (recessive)
- l(2)25Fa: l(2)25Fa<6> (recessive) PMID:6414883; l(2)25Fa<1> (recessive) PMID:6414883; l(2)25Fa<4> (recessive) PMID:6414883; 4 more
- l(3)A57: l(3)A57<A57> (recessive) PMID:16749923
- l(1)18DEc: l(1)18DEc<2> (recessive) PMID:9136014; l(1)18DEc<5> (recessive) PMID:9136014; l(1)18DEc<3> (recessive) PMID:9136014; 2 more
- l(3)S024151: l(3)S024151<S024151> (recessive)
- spo: spo<1> PMID:16188237
- Su(w[ch]): Su(w<ch>)<1> (recessive)
- mir-1000: mir-1000<KO1> (recessive) PMID:25535920
- l(3)S032401b: l(3)S032401b<S032401b> (recessive) PMID:9409831
- l(3)S047431b: l(3)S047431b<S047431b> (recessive)
- gl(2R)18-14: gl(2R)18-14<2R-18-14> (recessive); gl(2R)18-14<2R-18-14> (embryonic stage, germline clone, maternal effect, recessive)
- l(3)DTS9 (lethal (3) DTS9): l(3)DTS9<1> (dominant, heat sensitive) PMID:4349421
- l(1)294-44: l(1)294-44<1> (recessive) PMID:17246887
- l(3)84Bb: l(3)84Bb<6> (recessive) PMID:3095179; l(3)84Bb<6> (recessive) PMID:17249041; l(3)84Bb<3> (recessive) PMID:3095179; 9 more
- Dyrk3 (Dual-specificity tyrosine phosphorylation-regulated kinase 3): Dyrk3<A> PMID:39804955; Dyrk3<C> PMID:39804955; Dyrk3<B> PMID:39804955
- l(2)k01006: l(2)k01006<k01006> (recessive)
- CG3735: CG3735<139> (recessive) PMID:12618403
- Rab1 (Rab1): Rab1<CB03450> PMID:17194782; Rab1<e01287> PMID:33666175
- ATP7: ATP7<ΔP17> (embryonic stage, germline clone, maternal effect) PMID:16251357; ATP7<ΔP17> PMID:28119449; ATP7<ΔP17> (first instar larval stage) PMID:16251357
- l(2)SH0285: l(2)SH0285<SH0285> (recessive)
- cact: cact<E15> (recessive) PMID:1794309; cact<3> (recessive); cact<E17> (recessive) PMID:1794309; 34 more
- l(2)k06608b: l(2)k06608b<k06608b> (recessive)
- l(2)L10: l(2)L10<L10> PMID:20382826
- Blimp-1: Blimp-1<KG09531> (recessive) PMID:27226323; Blimp-1<GS14751> PMID:17923694; Blimp-1<GS14751> (recessive) PMID:27226323
- l(2)k10237: l(2)k10237<k10237> (recessive)
- l(2)SH2234: l(2)SH2234<SH2234> (recessive)
- l(3)ry73: l(3)ry73<1> (recessive) PMID:1849859
- dsx-c73A: dsx-c73A<j10E8> PMID:18351665; dsx-c73A<e01027> PMID:18351665; dsx-c73A<j10E8exc64A> PMID:18351665; 3 more
- mor (moira): mor<5> (recessive) PMID:3141923; mor<1> (recessive) PMID:3141923; mor<3> (recessive) PMID:3141923; 5 more
- l(1)3Al: l(1)3Al<C2.5.6> (recessive) PMID:1996129
- l(2)21Bb: l(2)21Bb<4> (recessive) PMID:2907404; l(2)21Bb<3> (recessive) PMID:2907404; l(2)21Bb<5> (recessive) PMID:2907404; 4 more
- PdL3A: PdL3A<PdL3A> (recessive) PMID:11454765
- apt: apt<MT399> PMID:11438940; apt<03041> (recessive) PMID:9584098; apt<tdf-PΔ3> (recessive) PMID:9384592; 19 more
- l(2)SH0447: l(2)SH0447<SH0447> (recessive)
- sqh: sqh<AX3> (larval stage); sqh<2> (larval stage) PMID:8625837; sqh<AX3> (embryonic stage); 2 more
- l(3)S044422: l(3)S044422<S044422> (recessive)
- l(?)A135: l(?)A135<A135> (recessive) PMID:8798144
- l(2)SH1579: l(2)SH1579<SH1579> (recessive)
- ball (ballchen): ball<43> (embryonic stage); ball<EP863> (embryonic stage); ball<53> (embryonic stage); 4 more
- E(To)8: E(To)8<8> (recessive) PMID:11454766
- l(3)S138415a: l(3)S138415a<S138415a> (recessive) PMID:9409831
- l(2)CA2: l(2)CA2<HG1> (recessive); l(2)CA2<AM1> (recessive)
- Sec22: Sec22<ERM1> (recessive) PMID:25670863
- l(3)SH093: l(3)SH093<SH093> (recessive)
- l(3)73Bc: l(3)73Bc<133.46> (recessive) PMID:2502313; l(3)73Bc<3> (recessive) PMID:2118870; l(3)73Bc<1> (recessive) PMID:2118870; 3 more
- l(2)SH1692: l(2)SH1692<SH1692> (recessive)
- l(3)64.63: l(3)64.63<64.63>
- Bcat: Bcat<171> PMID:36415929
- pasha: pasha<Q579X> (recessive) PMID:22540035; pasha<R59X> (recessive) PMID:22540035; pasha<A13> (recessive) PMID:22540035; 4 more
- eIF4A: eIF4A<CB03721> PMID:17194782; eIF4A<pecan-19.6> PMID:23450845; eIF4A<02623> (recessive); 29 more
- clu: clu<d08713> (recessive) PMID:19638420
- Usp5: Usp5<EY20760> PMID:25806519; Usp5<2> PMID:25806519; Usp5<9> PMID:24643212; 1 more
- l(3)s9999: l(3)s9999<s9999> (recessive)
- l(2)SH1205: l(2)SH1205<SH1205> (recessive)
- l(3)S122404: l(3)S122404<S122404> (recessive); l(3)S122404<S122404> (recessive) PMID:9409831
- dup: dup<k03308> (recessive) PMID:10471706; dup<k03308> (recessive) PMID:9491068; dup<l5> PMID:2249762; 1 more
- l(3)S005302a: l(3)S005302a<S005302a> (recessive)
- Cyp1: Cyp1<317> (recessive)
- zip (zipper): zip<Ebr> (recessive) PMID:14668391; zip<17F1> (recessive) PMID:10101121; zip<k15609> (recessive) PMID:10471706; 15 more
- l(2)SH0771: l(2)SH0771<SH0771> (recessive)
- 2L0028: 2L0028<2L0028> (recessive) PMID:17603107
- l(2)24Aa: l(2)24Aa<1-9> (recessive)
- l(2)46Cj: l(2)46Cj<20-10> (recessive) PMID:7729689
- RasGAP1: RasGAP1<mip-w+> (recessive) PMID:16648592; RasGAP1<mip-w+> (maternal effect) PMID:8306893; RasGAP1<B2> (maternal effect) PMID:8306893
- Spc105R: Spc105R<1> (recessive) PMID:19590494; Spc105R<P01511LE> (recessive) PMID:19590494
- alpha-PheRS: α-PheRS<G2060> (recessive) PMID:25427601; α-PheRS<G2060> (recessive) PMID:33547043
- timeout: timeout<MI03229> PMID:25824290
- pygo: pygo<10> (pupal stage, recessive) PMID:12015286; pygo<10> (embryonic stage, germline clone, maternal effect) PMID:12015286; pygo<130> (pupal stage, recessive) PMID:11955446; 3 more
- l(2)00455b: l(2)00455b<00455b> (recessive)
- l(3)64Ao: l(3)64Ao<GMroX1> (recessive) PMID:10481915
- l(2)k09913: l(2)k09913<k09913> (recessive) PMID:10471706; l(2)k09913<k09913> (recessive)
- l(2)11B9: l(2)11B9<11B9> (recessive) PMID:10101121; l(2)11B9<23A9> (recessive) PMID:10101121
- fzr: fzr<G0418> (larval stage); fzr<G0418> (prepupal stage); fzr<P2241> PMID:16098963; 8 more
- l(3)S028304: l(3)S028304<S028304> (recessive) PMID:9409831
- l(1)ESHS24: l(1)ESHS24<1> (recessive) PMID:3923338
- tok (tolkin): tok<Δ2-41> PMID:7813777; tok<Δ14> PMID:7813777; tok<Δ3> PMID:7813777; 2 more
- l(1)N15: l(1)N15<1> (recessive)
- l(3)06811: l(3)06811<06811> (recessive) PMID:10471706; l(3)06811<06811> (recessive)
- Ogdh: Ogdh1<MI06026-TG4.1> (recessive) PMID:28017472; Ogdh1<MI06026-TG4.1> PMID:34800363; Ogdh1<BM-mCh> PMID:37272588
- Gad1: Gad1<A8> (recessive); Gad1<unspecified> (recessive) PMID:7789770; Gad1<B9> (recessive)
- Cks30A (Cyclin-dependent kinase subunit 30A): Cks30A<RA74> (maternal effect) PMID:16033797; Cks30A<KO> (maternal effect) PMID:16033797; Cks30A<HG24> (maternal effect) PMID:16033797; 1 more
- l(2)SH1120: l(2)SH1120<SH1120> (recessive)
- l(3)64Ae (lethal (3) 64Ae): l(3)64Ae<A24> (recessive); l(3)64Ae<C5> (recessive); l(3)64Ae<unspecified> (recessive) PMID:7789770; 1 more
- l(2)2-L: l(2)2-L<L13> (recessive) PMID:11729157; l(2)2-L<L12> (recessive) PMID:11729157
- l(3)S011524: l(3)S011524<S068212> (recessive) PMID:9409831
- l(1)10Af: l(1)10Af<1>
- spt4: spt4<k05316> (recessive) PMID:10471706; spt4<k05316> (recessive)
- l(3)S010917b: l(3)S010917b<S010917b> (recessive) PMID:9409831
- eIF3j: eIF3j<k13906> (recessive); eIF3j<5-3> (recessive) PMID:7729689; eIF3j<k13906> (recessive) PMID:10471706
- l(3)128: l(3)128<128> (recessive) PMID:12618403
- l(3)S091009b: l(3)S091009b<S091009b> (recessive) PMID:9409831
- l(3)S139308b (lethal (3) S139308b): l(3)S139308b<S139308b> (recessive)
- l(2)SH1605: l(2)SH1605<SH1605> (recessive)
- Vps35: Vps35<MH20> (prepupal stage, recessive) PMID:18193037; Vps35<EY14200> (larval stage, recessive) PMID:18057029; Vps35<MH20> (embryonic stage, maternal effect, recessive) PMID:18193037; 2 more
- Srrm1: Srrm1<G18603> PMID:28801530; Srrm1<B103> PMID:31292260; Srrm1<B103> (recessive) PMID:24907259; 1 more
- l(3)95EFd: l(3)95EFd<4182> (recessive); l(3)95EFd<1214> (recessive)
- l(3)j6A6: l(3)j6A6<j6A6> (recessive) PMID:10471706; l(3)j6A6<j6A6> (recessive) PMID:11901121; l(3)j6A6<j6A6> (recessive)
- l(3)L0580: l(3)L0580<L0580> (recessive); l(3)L0580<L0580> (recessive) PMID:12954617; l(3)L0580<L0580> (recessive) PMID:10471706
- Sec61beta: Sec61β<07214> (recessive) PMID:10564656; Sec61β<k07836> (recessive); Sec61β<k03307> (recessive); 5 more
- repo (reversed polarity): repo<03702> (recessive) PMID:9584098; repo<EX52> (recessive) PMID:7768175; repo<02138> (recessive) PMID:7768175; 8 more
- Adss: Adss<CC01294> PMID:17194782
- Ubr3: Ubr3<PL85> (recessive) PMID:11744370; Ubr3<1> PMID:25146930; Ubr3<G0307a> PMID:27195754; 1 more
- l(2)k14603b: l(2)k14603b<k14603b> (recessive)
- l(3)neo23: l(3)neo23<1> (recessive) PMID:2830671
- ppan: ppan<j6B6> (recessive) PMID:10359593; ppan<02231> (recessive) PMID:10471706; ppan<02231> (recessive); 1 more
- stmA: stmA<1> (heat sensitive) PMID:11910128; stmA<2> (heat sensitive) PMID:11910128; stmA<S358A.EGFP> (first instar larval stage) PMID:21029287; 26 more
- mAcon1: mAcon1<k16302> (recessive); mAcon1<k14603a> (recessive); mAcon1<1> (recessive) PMID:23637640; 17 more
- Pw: Pw<1> (recessive)
- Ser: Ser<Bd-1> (recessive); Ser<Bd-r4> (recessive); Ser<MI05334-GFSTF.0> PMID:25824290; 11 more
- Desat1: Desat1<S028813> (recessive)
- EY3-2 (EY3-2): EY3-2<xAZ145> (recessive) PMID:10655223; EY3-2<xDF411> (recessive) PMID:10655223; EY3-2<xCF301> (recessive) PMID:10655223
- l(3)ry3: l(3)ry3<1> (recessive) PMID:1849859
- ZnT63C: ZnT63C<2> PMID:33012507
- l(3)95Ax: l(3)95Ax<A1> (recessive)
- wdl (wavoid-like): wdl<1> (maternal effect)
- 2L3390: 2L3390<2L3390> (recessive) PMID:17603107
- l(2)SH0889: l(2)SH0889<SH0889> (recessive)
- l(2)SH1078: l(2)SH1078<SH1078> (recessive)
- cg: cg<Δ10> (recessive) PMID:11106753; cg<07659> (recessive) PMID:10976041; cg<3> (recessive) PMID:10976041; 1 more
- l(1)7Bc: l(1)7Bc<1> PMID:6479445; l(1)7Bc<1> (pupal stage, recessive) PMID:2499512; l(1)7Bc<1> (larval stage, recessive) PMID:2499512
- trio: trio<S036810> (recessive); trio<MI03652> PMID:25824290; trio<BX1B> (recessive) PMID:10798395; 17 more
- org-1: org-1<OJ487> PMID:22318630; org-1<OJ423> PMID:22318630
- l(2)SH1958: l(2)SH1958<SH1958> (recessive)
- l(2)k00609: l(2)k00609<k00609> (recessive)
- l(1)48B: l(1)48B<MR> (recessive) PMID:6815525
- Mot-K: Mot-K<1> (recessive)
- l(3)S126110b: l(3)S126110b<S126110b> (recessive) PMID:9409831
- Msp300 (Muscle-specific protein 300 kDa): Msp300<MI00111> PMID:25824290
- l(2)SH0778: l(2)SH0778<SH0778> (recessive)
- l(4)102EFd: l(4)102EFd<1> (recessive); l(4)102EFd<1> (recessive) PMID:4208793; l(4)102EFd<1> (recessive) PMID:5569209
- twy: twy<m2> PMID:34357392
- l(4)102ABg: l(4)102ABg<7> (recessive); l(4)102ABg<2> (recessive); l(4)102ABg<8> (recessive); 7 more
- l(2)SH0456: l(2)SH0456<SH0456> (recessive)
